Organism: Homo sapiens
Source: Enrichr library Enrichr Submissions TF-Gene Coocurrence
Set type: genes that most often occur with a transcription factor in gene lists submitted by users
Resource: http://amp.pharm.mssm.edu/Enrichr

Genes (299):
SNCB LHX2 RBFOX1 NFIX JPH3 STOX2 GABBR2 SHANK2 GAD1 NHLH1 NR2E1 NPTX1 PFKFB3 VSTM2L EN2 DPYSL2 GDAP1L1 SERPINB8 ADAMTS17 DAB1 SHANK1 MEIS1 LINGO1 BCAN CACNA1E
PTP4A3 SEZ6L CREB3L1 DPYSL5 SBK1 BRSK2 PRMT8 SLC6A1 FOS HOOK2 HRH3 ELFN2 DISP3 PRDM8 NGFR DNER CACNA1B GRM4 SMPD3 HES5 SOX1 INSM1 KIF5C ATF3 NRXN3
TOX2 SYT4 SPTBN4 CHST8 PAX5 NAV1 SLC1A2 GRIA2 AMER3 LPAR1 MPPED2 VGF SDK1 NTN1 SLC6A2 DCLK1 RARA CELF5 IQSEC3 DNAJC6 BTG2 BSN DLGAP3 EPHA10 CELF3
MDGA1 CELF4 BHLHE22 SYT7 EPHA4 CACNA1A MSX1 NEUROG2 MRTFA POU3F2 NPPC CXCR4 CCND2 ST6GALNAC5 NFIC BHLHE40 RTN1 CADM3 NFIB MYT1L NEFM NR2F2 SYT6 PHF21B ETV5
SLC32A1 NHLH2 ELAVL2 SOX4 TMEM151B CUX2 NR2F1 PLXNA4 MGAT5B LHFPL3 PROX1 CBFA2T3 UNC5A PLXNA2 POU3F1 CDK5R2 NEUROD1 GSE1 NCOR2 FOSL2 MAST1 PCDH8 NRXN2 PXDN INA
AFF3 BCL11B RBFOX3 TGFB2 ID4 HHAT MAPK8IP2 ZIC1 CDH19 XKR7 TLCD3B CHGA SCRT1 KIF26B STMN2 ZFHX3 ONECUT2 KIF5A SCN3B ST8SIA2 SRRM3 EBF3 ST8SIA3 NEUROD2 MAFB
LHX1 ISLR2 KLF4 RFX4 EBF1 CBLN1 EGR4 DCC KALRN ST18 DCX CHD6 SYT2 NFIA DPP6 ANK1 SLC17A7 ASCL1 ARK2C AUTS2 CACNA1C PCSK2 RIPOR2 CRMP1 CDH4
SNAP25 RHBDL3 CACNG4 B3GAT1 PTPN5 POU4F2 IGSF21 SLIT1 POU4F1 NRN1 DLC1 TRIM67 MYT1 NECTIN1 PTPRO SRCIN1 TRPM2 APC2 NCOA3 NTNG2 UNC13A ELAVL4 MMP24 DUSP1 SOX11
RUNX1T1 CPLX2 JUN DLGAP1 DLGAP2 CNTN2 ATP2B2 FZD9 TBR1 KCNK3 CAMK2B EMX1 ROBO2 ATP1A3 MAPT POU3F3 EGR3 SMIM29 SLC12A5 TFAP2B SALL3 CHRNA4 EGR2 CRTAC1 ELAVL3
DSCAML1 ACTL6B PAX6 MEIS2 SPRY4 NPAS3 CDH22 TUBB3 ZFHX4 CELSR3 CYP26B1 CAMTA1 NELL2 PPP1R16B PTPRN2 PAX2 TNR SDK2 S100G SOX9 ARC MYCN PTPRU LIN28A NPTX2
ECEL1 PHACTR3 CAMK2N1 GLI2 IGF1R CADPS NCAN CHGB KCNB1 KCNH4 NMNAT2 ADARB2 SEZ6 KCNQ2 CACNA1H BCL11A NEUROG1 PBX3 PCDH17 GAD2 NR4A3 NRP2 PKN1 NR4A2 ADGRB1
SATB2 LHX5 GRIN1 RGS8 GRIK3 SHISA7 KCNC1 NAV2 CASZ1 ZBTB16 KIRREL3 WNT4 SLC17A6 LHX9 KLF13 CACNA1I NFASC OLFM1 EGR1 CDKN1A SRRM4 RAB3C PRG2 NRXN1

Gene list: SCRT2
